# Bach2 (BTB and CNC homology, basic leucine zipper transcription factor 2)

Organism: Mus musculus
Source: DoRothEA
Confidence scale: A (highest, curated) to E (lowest, predicted from motifs or co-expression)

Confidence C, positive mode of regulation (50):
- Ap1b1 (adaptor protein complex AP-1, beta 1 subunit)
- Arhgef3 (Rho guanine nucleotide exchange factor 3)
- Coq8b (coenzyme Q8B)
- Daam1 (dishevelled associated activator of morphogenesis 1)
- Egln3 (egl-9 family hypoxia-inducible factor 3)
- Eps15l1 (EGFR pathway substrate 15-like 1)
- Ercc1 (excision repair cross-complementing rodent repair deficiency, complementation group 1)
- Ets1 (Ets proto-oncogene 1, transcription factor)
- Foxo3 (forkhead box O3)
- Gstp1 (glutathione S-transferase, pi 1)
- Gstp2 (glutathione S-transferase, pi 2)
- Hivep2 (human immunodeficiency virus type I enhancer binding protein 2)
- Ifrd1 (interferon-related developmental regulator 1)
- Il2 (interleukin 2)
- Itpkb (inositol 1,4,5-trisphosphate 3-kinase B)
- Jmjd1c (jumonji domain containing 1C)
- Kctd20 (potassium channel tetramerisation domain containing 20)
- Klhl21 (kelch-like 21)
- Lbr (lamin B receptor)
- Lrrk2 (leucine-rich repeat kinase 2)
- Mafg (Maf bZIP transcription factor G)
- Mgat5 (mannoside acetylglucosaminyltransferase 5)
- Mybpc1 (myosin binding protein C, slow-type)
- Osbpl10 (oxysterol binding protein-like 10)
- Plxnd1 (plexin D1)
- Prdm10 (PR domain containing 10)
- Prdm2 (PR domain containing 2, with ZNF domain)
- Psap (prosaposin)
- Purb (purine rich element binding protein B)
- Rasal3 (RAS protein activator like 3)
- Rassf2 (Ras association (RalGDS/AF-6) domain family member 2)
- Rgs3 (regulator of G-protein signaling 3)
- Ripor2 (RHO family interacting cell polarization regulator 2)
- Rp1 (retinitis pigmentosa 1 (human))
- Sema4d (sema domain, immunoglobulin domain (Ig), transmembrane domain (TM) and short cytoplasmic domain, (semaphorin) 4D)
- Siah2 (siah E3 ubiquitin protein ligase 2)
- Slc16a6 (solute carrier family 16 (monocarboxylic acid transporters), member 6)
- Slc6a6 (solute carrier family 6 (neurotransmitter transporter, taurine), member 6)
- Slc7a7 (solute carrier family 7 (cationic amino acid transporter, y+ system), member 7)
- Snx25 (sorting nexin 25)
- Sqstm1 (sequestosome 1)
- Swap70 (SWA-70 protein)
- Tbk1 (TANK-binding kinase 1)
- Tcf4 (transcription factor 4)
- Tex19.1 (testis expressed gene 19.1)
- Tex19.2 (testis expressed gene 19.2)
- Tnfsf9 (tumor necrosis factor (ligand) superfamily, member 9)
- Tuba4a (tubulin, alpha 4A)
- Txlnb (taxilin beta)
- Zhx2 (zinc fingers and homeoboxes 2)
